stereocilium bundle organization
Bos taurus, Gene Ontology annotations

A process that is carried out at the cellular level which results in the assembly, arrangement of constituent parts, or disassembly of a sensory hair cell stereocilium bundle.

Identifier: GO:0160194
Parent terms: is a cellular component organization
Aspect: biological process
Evidence codes: IEA electronic annotation; ISS sequence or structural similarity

Genes annotated directly (1):
- EMX2 (empty spiracles homeobox 2): involved in, ISS; IEA
